Organism: Homo sapiens
Source: miEAA, TransmiR Transcription factors precursor

microRNAs (197):
hsa-mir-6782, hsa-mir-6849, hsa-mir-586, hsa-mir-3115, hsa-mir-6848, hsa-mir-4457, hsa-mir-1291, hsa-mir-3130-2, hsa-mir-4663, hsa-mir-5009, hsa-mir-632, hsa-mir-663a, hsa-mir-943, hsa-mir-761, hsa-mir-939, hsa-mir-1914, hsa-mir-4685, hsa-mir-4508, hsa-mir-5091, hsa-mir-4308, hsa-mir-548d-1, hsa-mir-4519, hsa-mir-6831, hsa-mir-186, hsa-mir-3651,
hsa-mir-3064, hsa-mir-6859-3, hsa-mir-10393, hsa-mir-3122, hsa-mir-4673, hsa-mir-581, hsa-mir-4741, hsa-mir-4258, hsa-mir-1287, hsa-mir-6890, hsa-mir-4517, hsa-mir-647, hsa-mir-1248, hsa-mir-423, hsa-mir-7-1, hsa-mir-6859-1, hsa-mir-6739, hsa-mir-4727, hsa-mir-4646, hsa-mir-548l, hsa-mir-3611, hsa-mir-6786, hsa-mir-5581, hsa-mir-5001, hsa-mir-191,
hsa-mir-639, hsa-mir-3146, hsa-mir-612, hsa-mir-5697, hsa-mir-6789, hsa-mir-10392, hsa-mir-92b, hsa-mir-5087, hsa-mir-6079, hsa-mir-6747, hsa-mir-4706, hsa-mir-3913-2, hsa-mir-10399, hsa-mir-3942, hsa-mir-1271, hsa-mir-4515, hsa-mir-4754, hsa-mir-5187, hsa-mir-942, hsa-mir-4306, hsa-mir-544b, hsa-mir-3160-1, hsa-mir-6804, hsa-mir-548aw, hsa-mir-1234,
hsa-mir-30e, hsa-mir-4804, hsa-mir-3691, hsa-mir-4761, hsa-mir-2277, hsa-mir-1302-11, hsa-mir-142, hsa-mir-3912, hsa-mir-6755, hsa-mir-4707, hsa-mir-146b, hsa-mir-29c, hsa-mir-6868, hsa-mir-7111, hsa-mir-6802, hsa-mir-589, hsa-mir-3188, hsa-mir-1227, hsa-mir-5006, hsa-mir-10396a, hsa-mir-3913-1, hsa-mir-562, hsa-mir-181b-1, hsa-mir-30c-1, hsa-mir-3153,
hsa-mir-4738, hsa-mir-3165, hsa-mir-3180-3, hsa-mir-548u, hsa-mir-1256, hsa-mir-6776, hsa-mir-6515, hsa-mir-4657, hsa-mir-1244-1, hsa-mir-4496, hsa-mir-1302-2, hsa-mir-10397, hsa-mir-643, hsa-mir-1302-10, hsa-mir-12130, hsa-mir-4786, hsa-mir-29b-2, hsa-mir-499a, hsa-mir-6877, hsa-mir-4523, hsa-mir-1183, hsa-mir-181a-1, hsa-mir-6805, hsa-mir-6770-3, hsa-mir-554,
hsa-mir-4676, hsa-mir-4422, hsa-mir-5692c-2, hsa-mir-636, hsa-mir-4757, hsa-mir-10394, hsa-mir-4745, hsa-mir-12119, hsa-mir-6514, hsa-mir-6505, hsa-mir-320a, hsa-mir-6798, hsa-mir-3928, hsa-mir-3198-2, hsa-mir-4522, hsa-mir-1304, hsa-mir-3648-2, hsa-mir-7-3, hsa-mir-6807, hsa-mir-3121, hsa-mir-425, hsa-mir-140, hsa-mir-1825, hsa-mir-6803, hsa-mir-6812,
hsa-mir-4674, hsa-mir-3614, hsa-mir-658, hsa-mir-378e, hsa-mir-659, hsa-mir-5585, hsa-mir-6878, hsa-mir-877, hsa-mir-4688, hsa-mir-7851, hsa-mir-6783, hsa-mir-4771-2, hsa-mir-103a-1, hsa-mir-7705, hsa-mir-4779, hsa-mir-3138, hsa-mir-4751, hsa-mir-12136, hsa-mir-3184, hsa-mir-148b, hsa-mir-1289-1, hsa-mir-1302-3, hsa-mir-6889, hsa-mir-4485, hsa-mir-6781,
hsa-mir-7161, hsa-mir-4666a, hsa-mir-1293, hsa-mir-7106, hsa-mir-3143, hsa-mir-4449, hsa-mir-6732, hsa-mir-4434, hsa-mir-7848, hsa-mir-762, hsa-mir-5094, hsa-mir-6077, hsa-mir-4782, hsa-mir-3917, hsa-mir-1538, hsa-mir-6070, hsa-mir-6850, hsa-mir-4710, hsa-mir-4723, hsa-mir-4444-1, hsa-mir-6785, hsa-mir-5047

microRNA set: CDK7
